# metanephric nephron tubule development

Organism: Homo sapiens
Source: miEAA, miRPathDB GO Biological process mature

microRNAs (11):
- hsa-miR-1207-5p
- hsa-miR-138-5p
- hsa-miR-140-5p
- hsa-miR-199a-5p
- hsa-miR-199b-5p
- hsa-miR-200c-3p
- hsa-miR-223-3p
- hsa-miR-4467
- hsa-miR-451a
- hsa-miR-4763-3p
- hsa-miR-6820-5p
